MP:0008056 abnormal retinal ganglion cell morphology
Mus musculus, Enrichr library MGI Mammalian Phenotype 2017

Set type: genes associated with a phenotype

Genes (26):
Neurod1, Nr2e1, Bmpr1b, Ngfr, Vsx2, mt-Nd6, Col4a1, Foxn4, Dscam, Rorb, Ptpn13, Cln3, Pou4f2, Opn4, Grn, Cacna1f, L1cam, Plxna4, Sema6a, Fasl, Hs2st1, Dscaml1, Sort1, Ptprf, Atoh7,
Ntrk2
